# nucleobase-containing compound metabolic process

Organism: Candida albicans SC5314
Source: Gene Ontology annotations
Aspect: biological process
Further genes annotated only to more specific terms: 939
Evidence codes: IEA electronic annotation

Any cellular metabolic process involving nucleobases, nucleosides, nucleotides and nucleic acids.

Genes annotated directly: acts upstream of or within, IEA (6):
CAALFM_C700060CA, RAD3, PNP1, CAALFM_C201240CA, RRP6, ADK1

Identifier: GO:0006139
Synonyms: cellular nucleobase, nucleoside, nucleotide and nucleic acid metabolic process; cellular nucleobase, nucleoside, nucleotide and nucleic acid metabolism; nucleobase, nucleoside, nucleotide and nucleic acid metabolism
Parent terms: is a primary metabolic process
Child terms with annotated genes: nucleobase-containing compound biosynthetic process (581); nucleobase-containing compound catabolic process (111); nucleobase-containing small molecule metabolic process (184); nucleic acid metabolic process (764)
